# viral hepatitis

Organism: Xenopus tropicalis
Source: Alliance of Genome Resources disease annotations
Evidence codes: IEA electronic annotation

A hepatitis that involves viral infection causing inflammation of the liver.

Associated genes (14):
- adipoq (adiponectin, C1Q and collagen domain containing): marker via orthology, IEA based on ADIPOQ (Hsa)
- ca1 (carbonic anhydrase I): implicated via orthology, IEA based on CA1 (Hsa)
- ca2 (carbonic anhydrase 2): implicated via orthology, IEA based on CA2 (Hsa)
- col1a1 (collagen, type I, alpha 1): marker via orthology, IEA based on COL1A1 (Hsa)
- dmbt1l (deleted in malignant brain tumors 1 protein like): marker via orthology, IEA based on CD163 (Hsa)
- f2 (coagulation factor II, thrombin): implicated via orthology, IEA based on F2 (Hsa)
- gpc3 (glypican 3): marker via orthology, IEA based on GPC3 (Hsa)
- ifng (interferon gamma): marker via orthology, IEA based on IFNG (Hsa)
- il10 (interleukin 10): implicated via orthology, IEA based on IL10 (Hsa)
- il2rb (interleukin 2 receptor subunit beta): marker via orthology, IEA based on IL2RB (Hsa)
- smad4 (SMAD family member 4): marker via orthology, IEA based on SMAD4 (Hsa)
- stat4 (signal transducer and activator of transcription 4): marker via orthology, IEA based on STAT4 (Hsa)
- tert (telomerase reverse transcriptase): marker via orthology, IEA based on TERT (Hsa)
- xrcc1 (X-ray repair complementing defective repair in Chinese hamster cells 1): implicated via orthology, IEA based on XRCC1 (Hsa)

Further genes annotated to more specific terms (152):
vdr, cldn1, tlr3, abcb11.2, dock8, LOC100494106, gpt2, nfkb1, mhc1-uaa, il6, LOC100329164, cd274, myd88, cyp27b1, grap2, krt18, usp18, stat3.2, foxp3, apoe, LOC100489487, LOC116410509, ccl5, xilr2, prdm1,
map4k4, LOC100496716, mbl2, crp.2, cxcl9, LOC101731336, tlr2, lepr, LOC116408033, ifnl3, sting1, LOC101732506, stat2, LOC101731406, LOC100496615, LOC100493300, abca1, crp.1, ugt1a1, slc11a1, prf1.2, LOC116407927, irf9, ncr3, ifnar1,
aurka, cxcl8a.2, gstm1, pkr3, tlr9, cxcl8a, mthfr, gstt1, lep, LOC116410508, LOC116410504, il1b, ctnnb1, ccr2, pkr2, keap1, stat1, XB5857568, cemip2, ccnd2, myc, XB5802829, aicda, faslg, LOC101734074,
stat3, LOC101734966, xilr1, tnfsf13b, ccl4, LOC105946938, LOC100495518, krt8, LOC105946710, c2, LOC100490602, ca9, LOC101731511, pdcd1, LOC100485927, cxcl2, jak1, LOC100493140, eftud2, ppp1r15b, apcs.3, tnf, eif2ak2, ctla4, tap1,
il10rb, zfhx3, ifnl3.4, ace, prf1, fas, samhd1, il12b, LOC116410505, cxcl10, tgfb1, lgals3, eif2ak3, LOC116412419, clec6a, ptx3, mhc2-dab, alb, slc6a4, LOC116410507, LOC101730829, itpa, LOC116410450, cxcl8b.2, cpt1a,
nfkbia, adar, apoa1, mhc1-uca, ppara, irf5, mhc2-daa, apcs.2, ifnar2.2, cd68, LOC100495359, MGC147231, prex2, zc3h12a, itih4, gpt, mx1, XB5769266, ggt1, il18, clec4ml, mpl, ldlr, igf2, tnfrsf1a,
ccnd1, LOC116406461

Identifier: DOID:1884
Synonyms: viral hepatitis with hepatic coma
Parent terms: is a hepatitis; is a viral infectious disease
Child terms with annotated genes: Human Viral Hepatitis (162)
